Organism: Homo sapiens
Source: miEAA, NPInter mature

microRNAs (19):
- hsa-miR-129-2-3p
- hsa-miR-1322
- hsa-miR-136-3p
- hsa-miR-19a-3p
- hsa-miR-19b-1-5p
- hsa-miR-3065-3p
- hsa-miR-30a-3p
- hsa-miR-30b-3p
- hsa-miR-30c-1-3p
- hsa-miR-30d-3p
- hsa-miR-30e-3p
- hsa-miR-3167
- hsa-miR-329-3p
- hsa-miR-362-3p
- hsa-miR-410-3p
- hsa-miR-486-3p
- hsa-miR-876-3p
- hsa-miR-92a-1-5p
- hsa-miR-93-3p

microRNA set: BMPR2
